Alprenolol Action Pathway
Homo sapiens, SMPDB, Enrichment Map gene sets

Identifier: SMP0000297

Genes (47):
- ABCC8 (ATP binding cassette subfamily C member 8)
- ABCC9 (ATP binding cassette subfamily C member 9)
- ADRB1 (adrenoceptor beta 1)
- ALG10B (ALG10 alpha-1,2-glucosyltransferase B)
- ATP1A1 (ATPase Na+/K+ transporting subunit alpha 1)
- ATP1A2 (ATPase Na+/K+ transporting subunit alpha 2)
- ATP1A3 (ATPase Na+/K+ transporting subunit alpha 3)
- ATP1A4 (ATPase Na+/K+ transporting subunit alpha 4)
- ATP1B1 (ATPase Na+/K+ transporting subunit beta 1)
- ATP1B2 (ATPase Na+/K+ transporting subunit beta 2)
- ATP1B3 (ATPase Na+/K+ transporting subunit beta 3)
- ATP1B4 (ATPase Na+/K+ transporting family member beta 4)
- ATP2A2 (ATPase sarcoplasmic/endoplasmic reticulum Ca2+ transporting 2)
- CACNA1C (calcium voltage-gated channel subunit alpha1 C)
- CACNA1G (calcium voltage-gated channel subunit alpha1 G)
- CACNA1H (calcium voltage-gated channel subunit alpha1 H)
- CACNA2D2 (calcium voltage-gated channel auxiliary subunit alpha2delta 2)
- CACNB1 (calcium voltage-gated channel auxiliary subunit beta 1)
- CHRM2 (cholinergic receptor muscarinic 2)
- DLG1 (discs large MAGUK scaffold protein 1)
- FXYD2 (FXYD domain containing ion transport regulator 2)
- HCN4 (hyperpolarization activated cyclic nucleotide gated potassium channel 4)
- KCNA5 (potassium voltage-gated channel subfamily A member 5)
- KCND3 (potassium voltage-gated channel subfamily D member 3)
- KCNE1 (potassium voltage-gated channel subfamily E regulatory subunit 1)
- KCNE2 (potassium voltage-gated channel subfamily E regulatory subunit 2)
- KCNH2 (potassium voltage-gated channel subfamily H member 2)
- KCNIP2 (potassium voltage-gated channel interacting protein 2)
- KCNJ11 (potassium inwardly rectifying channel subfamily J member 11)
- KCNJ2 (potassium inwardly rectifying channel subfamily J member 2)
- KCNJ3 (potassium inwardly rectifying channel subfamily J member 3)
- KCNJ4 (potassium inwardly rectifying channel subfamily J member 4)
- KCNJ5 (potassium inwardly rectifying channel subfamily J member 5)
- KCNJ8 (potassium inwardly rectifying channel subfamily J member 8)
- KCNK1 (potassium two pore domain channel subfamily K member 1)
- KCNQ1 (potassium voltage-gated channel subfamily Q member 1)
- PLN (phospholamban)
- PRKACA (protein kinase cAMP-activated catalytic subunit alpha)
- PRKAR1A (protein kinase cAMP-dependent type I regulatory subunit alpha)
- RYR2 (ryanodine receptor 2)
- SCN5A (sodium voltage-gated channel alpha subunit 5)
- SLC8A1 (solute carrier family 8 member A1)
- SNTA1 (syntrophin alpha 1)
- SNTB1 (syntrophin beta 1)
- SNTB2 (syntrophin beta 2)
- TPM1 (tropomyosin 1)
- TPM2 (tropomyosin 2)
